# TMEM216

Organism: Homo sapiens
Source: miEAA, miRTarBase mature

microRNAs (44):
- hsa-miR-1266-5p
- hsa-miR-1321
- hsa-miR-15a-3p
- hsa-miR-1827
- hsa-miR-1910-3p
- hsa-miR-214-5p
- hsa-miR-24-3p
- hsa-miR-2467-3p
- hsa-miR-298
- hsa-miR-3162-5p
- hsa-miR-3185
- hsa-miR-34b-3p
- hsa-miR-3612
- hsa-miR-3614-5p
- hsa-miR-3664-3p
- hsa-miR-383-3p
- hsa-miR-3929
- hsa-miR-4257
- hsa-miR-4284
- hsa-miR-4478
- hsa-miR-449b-3p
- hsa-miR-4518
- hsa-miR-4649-3p
- hsa-miR-4695-5p
- hsa-miR-4717-5p
- hsa-miR-4739
- hsa-miR-4756-5p
- hsa-miR-485-5p
- hsa-miR-564
- hsa-miR-5704
- hsa-miR-610
- hsa-miR-650
- hsa-miR-6500-3p
- hsa-miR-6511a-5p
- hsa-miR-6514-3p
- hsa-miR-665
- hsa-miR-6760-5p
- hsa-miR-6807-5p
- hsa-miR-6811-3p
- hsa-miR-6847-3p
- hsa-miR-6884-5p
- hsa-miR-7160-5p
- hsa-miR-7977
- hsa-miR-9-5p
